autosomal recessive progressive external ophthalmoplegia with mitochondrial DNA deletions 3
Mus musculus, Alliance of Genome Resources disease annotations

A chronic progressive external ophthalmoplegia that has material basis in homozygous or compound heterozygous mutation in TK2 on chromosome 16q21.

Identifier: DOID:0111523
Synonyms: PEOB3; progressive external ophthalmoplegia, autosomal recessive 3
Parent terms: is a Progressive External Ophthalmoplegia with Mitochondrial DNA Deletions, Autosomal Recessive
Evidence codes: IEA electronic annotation

Associated genes (1):
- Tk2 (thymidine kinase 2, mitochondrial): implicated via orthology, IEA based on TK2 (Hsa)
